Organism: Mus musculus
Source: Gene Ontology annotations
Aspect: biological process
Evidence codes: IEA electronic annotation; ISO sequence orthology; ISS sequence or structural similarity

Genes annotated directly (1):
- Cntn2 (contactin 2): involved in, ISS; IEA; ISO

Further genes annotated to more specific terms (9):
Il1rapl1, Lrp4, Nlgn1, Nlgn2, Nlgn3, Nlgn4l, Nrxn1, Pten, Ptprd

GO term: presynaptic membrane organization
A process which results in the assembly, arrangement of constituent parts, or disassembly of a presynaptic membrane, including any proteins associated with the membrane, but excluding other cellular components. A presynaptic membrane is a specialized area of membrane of the axon terminal that faces the plasma membrane of the neuron or muscle fiber with which the axon terminal establishes a synaptic junction.
Identifier: GO:0097090
Synonyms: pre-synaptic membrane organization; presynaptic membrane organisation
Parent terms: is a membrane organization; part of synapse organization
Child terms with annotated genes: presynaptic membrane assembly (9)
